Organism: Xenopus tropicalis
Source: Gene Ontology annotations
Aspect: cellular component
Evidence codes: IEA electronic annotation

Genes annotated directly (2):
- LOC116406716 (transporter 2, ATP binding cassette subfamily B member): part of, IEA
- tap2 (transporter 2, ATP-binding cassette, sub-family B (MDR/TAP)): part of, IEA

GO term: TAP complex
A heterodimer composed of the subunits TAP1 and TAP2 (transporter associated with antigen presentation). Functions in the transport of antigenic peptides from the cytosol to the lumen of the endoplasmic reticulum.
Identifier: GO:0042825
Synonyms: transporter associated with antigen presentation
Parent terms: is a membrane protein complex; is a endoplasmic reticulum protein-containing complex; part of MHC class I peptide loading complex
